Congenital disorder of glycosylation, type 1EE
Homo sapiens, Rat Genome Database disease ontology annotations

An autosomal recessive disorder of N-glycosylation characterized by severe developmental delay, dysmorphic facial features, and coagulopathy. Caused by homozygous or compound heterozygous mutation in the MAN2B2 gene on chromosome 4p16.

Identifier: DOID:9009325
Synonyms: CDG1EE; Congenital disorder of glycosylation type 1EE with or without immunodeficiency
Parent terms: is a congenital disorder of glycosylation type I
Evidence codes: IAGP association of genotype and phenotype

Genes annotated directly (1):
- MAN2B2 (mannosidase alpha class 2B member 2): IAGP from ClinVar; IAGP from OMIM; IAGP from ClinVar PMID:25741868
